# C20 prostanoid biosynthesis

Organism: Homo sapiens
Source: Harmonizome dataset HumanCyc Pathways
Set type: pathway
Association: protein-pathway associations from curated pathways
Measurement: association by literature curation

Genes (9):
PTGS2, PTGES3, TBXAS1, PTGDS, PTGES2, HPGDS, PTGES, PTGIS, PTGS1

Link: http://humancyc.org/HUMAN/NEW-IMAGE?type=PATHWAY&object=PWY66-374
